Phenotype: abnormal seminiferous tubule morphology
Species: Mus musculus
Database: Mouse Genome Informatics, Mammalian Phenotype annotations of single-gene genotypes
Description: any structural anomaly of the tubules in the testes where spermatogenesis occurs
Identifier: MP:0002216
Synonyms: abnormal seminiferous tubules morphology
Parent terms: is a abnormal testis morphology
Child terms with annotated genes: seminiferous tubule degeneration (98); abnormal seminiferous tubule size (107); abnormal peritubular myoid cell morphology (5); dilated seminiferous tubule (8); abnormal seminiferous tubule epithelium morphology (120)

Genes whose perturbation gives this phenotype (198):
- Far1: Far1<em1(IMPC)Wtsi>/Far1<em1(IMPC)Wtsi> PMID:37039784
- Piwil4: Piwil4<tm1Ghan>/Piwil4<tm1Ghan> PMID:17395546
- Pten: Pten<tm1Mak>/Pten<+> PMID:9799734
- Fance: Fance<Tg(Tyr)2364E-2a2Ove>/Fance<Tg(Tyr)2364E-2a2Ove> PMID:27486799
- Cdk4 (cyclin dependent kinase 4): Cdk4<tm1Bbd>/Cdk4<tm1Bbd> PMID:10319860
- Tdrd12: Tdrd12<tm1Yam>/Tdrd12<tm1Yam> PMID:24067652
- Setx (senataxin): Setx<tm1.1Mfl>/Setx<tm1.1Mfl> PMID:23593030
- Mad2l2: Mad2l2<tm1.1Mpz>/Mad2l2<tm1.1Mpz> PMID:24009519
- Cbx3: Cbx3<tm1Pbs>/Cbx3<tm1Pbs> PMID:20423503
- Hmgb2: Hmgb2<tm1Meb>/Hmgb2<tm1Meb> PMID:11262228
- Npepps: Npepps<goku>/Npepps<goku> PMID:11376114
- Fancm: Fancm<tm1.1Htr>/Fancm<tm1.1Htr> PMID:19561169; Fancm<em1Qsh>/Fancm<em1Qsh> PMID:29895858
- Sox3: Sox3<tm1.1Lja>/Y PMID:14585968
- Tpst2: Tpst2<grt>/Tpst2<grt> PMID:18075202
- Ggnbp2: Ggnbp2<tm1Bbs>/Ggnbp2<tm1Bbs> PMID:28592902; Ggnbp2<Gt(IST12476F10)Tigm>/Ggnbp2<Gt(IST12476F10)Tigm> PMID:28823874
- Cep250: Cep250<tm1b(EUCOMM)Wtsi>/Cep250<tm1b(EUCOMM)Wtsi> PMID:35599622
- Dmc1: Dmc1<Mei11>/Dmc1<Mei11> PMID:10700192
- Ebf2: Ebf2<tm1Ggc>/Ebf2<tm1Ggc> PMID:12466206
- Siah1a: Siah1a<tm1Ddlb>/Siah1a<tm1Ddlb> PMID:11884614
- 4930447C04Rik: 4930447C04Rik<em1Amp>/4930447C04Rik<em1Amp> PMID:27796301
- Ccdc183: Ccdc183<em1Osb>/Ccdc183<em1Osb> PMID:37882665
- Wdr48: Wdr48<Gt(CSD197)Byg>/Wdr48<+> PMID:24001775
- Patz1: Patz1<tm1Pchi>/Patz1<tm1Pchi> PMID:18241078
- Akap9: Akap9<repro12>/Akap9<repro12>
- Vrk1: Vrk1<Gt(RRR178)Byg>/Vrk1<Gt(RRR178)Byg> PMID:19696012
- Taf7l: Taf7l<tm1.1Jw>/Y PMID:17242199
- Rbp1: Rbp1<tm1Ipc>/Rbp1<tm1Ipc> PMID:10487743
- Iqch: Iqch<em2Alfon>/Iqch<em2Alfon> PMID:36975404
- at: at/at PMID:476239
- Mcph1: Mcph1<tm1.2Kali>/Mcph1<tm1.2Kali> PMID:20107607
- Bsg: Bsg<tm1Tmu>/Bsg<tm1Tmu> PMID:23727514
- Hadh: Hadh<em1Jgao>/Hadh<em1Jgao> PMID:36398584
- Spink2: Spink2<Gt(327A6)Cmhd>/Spink2<Gt(327A6)Cmhd> PMID:21705336
- vtab: vtab/vtab
- Pot1b: Pot1b<tm1.1Schg>/Pot1b<tm1.1Schg> PMID:18936156
- Abca1 (ATP-binding cassette, sub-family A member 1): Abca1<tm1Jdm>/Abca1<tm1Jdm> PMID:15026428
- Alms1: Alms1<Gt(XH152)Byg>/Alms1<Gt(XH152)Byg> PMID:16000322
- Prokr2: Prokr2<tm1Api>/Prokr2<tm1Api> PMID:16537498
- Kdm3a: Kdm3a<Gt(YHA186)Byg>/Kdm3a<Gt(YHA186)Byg> PMID:17943087
- Fndc3a: Fndc3a<sys>/Fndc3a<sys> PMID:1759682
- Galnt3: Galnt3<tcal>/Galnt3<tcal> PMID:22912827; Galnt3<tm1Tok>/Galnt3<tm1Tok> PMID:23052838
- Brme1: Brme1<em1Zhal>/Brme1<em1Zhal> PMID:32463460
- Slc19a1: Slc19a1<tm1Gold>/Slc19a1<tm1Gold> PMID:11266438
- Upk1a: Upk1a<em2Mgef>/Upk1a<em2Mgef> PMID:36042152
- Bcl2l2 (BCL2-like 2): Bcl2l2<Gt(ROSA)41Sor>/Bcl2l2<Gt(ROSA)41Sor> PMID:9500547
- Ar: Ar<Tfm>/Y PMID:18401008; Ar<tm1Reb>/Y PMID:14701682; Ar<tm4(AR)Dmr>/Y PMID:16981011
- Tas1r1: Tas1r1<tm1Uboe>/Tas1r1<tm1Uboe> PMID:22427794
- Kcnj6 (potassium inwardly-rectifying channel, subfamily J, member 6): Kcnj6<wv>/Kcnj6<wv> PMID:7760215; Kcnj6<wv>/Kcnj6<wv> PMID:8081012
- Rln1: Rln1<tm1Wint>/Rln1<tm1Wint> PMID:12861045
- Hfm1: Hfm1<Gt(OST347241)Lex>/Hfm1<Gt(OST347241)Lex> PMID:23555294
- Spag16: Spag16<tm1Jfs>/Spag16<+> PMID:15328412
- Fos: Fos<tm1Pa>/Fos<tm1Pa> PMID:1423615
- Agbl5: Agbl5<tm1.2Ics>/Agbl5<tm1.2Ics> PMID:30635446
- Tcfl5: Tcfl5<tm1.1Frem>/Tcfl5<tm1.1Frem> PMID:35768632
- Map7: Map7<mshi>/Map7<mshi> PMID:19329343; Map7<Gt(ROSABetageo)1Sor>/Map7<mshi> PMID:19329343; Map7<Gt(ROSABetageo)1Sor>/Map7<Gt(ROSABetageo)1Sor> PMID:19329343; 1 more
- Atm (ataxia telangiectasia mutated): Atm<tm1Awb>/Atm<tm1Awb> PMID:8689683; Atm<tm1Awb>/Atm<+> PMID:24532689
- Gja1: Gja1<tm2(Gjb1)Kwi>/Gja1<tm2(Gjb1)Kwi> PMID:10996788; Gja1<tm3(Gja5)Kwi>/Gja1<tm3(Gja5)Kwi> PMID:10996788
- Poc1a: Poc1a<cha>/Poc1a<cha> PMID:15177549
- Gnpat: Gnpat<tm1Just>/Gnpat<tm1Just> PMID:12874108
- Mei4: Mei4<tm1Bdm>/Mei4<tm1Bdm> PMID:20551173
- Tafazzin: Tafazzin<tm1Dost>/Y PMID:26114544
- Prdm9: Prdm9<repro7>/Prdm9<repro7>
- Usp2: Usp2<tm1.1Ssw>/Usp2<tm1.1Ssw> PMID:21543767
- Gnrhr: Gnrhr<Gt(181A6)Cmhd>/Gnrhr<Gt(181A6)Cmhd> PMID:20068010
- Pafah1b1: Pafah1b1<Gt(IRESBetageo)1Hha>/Pafah1b1<Gt(IRESBetageo)1Hha> PMID:13129914
- Alk: Alk<tm1.1Rhp>/Alk<tm1.1Rhp> PMID:25955180
- Hspbp1: Hspbp1<tm1Jhoh>/Hspbp1<tm1Jhoh> PMID:24899640
- Kash5: Kash5<tm1b(KOMP)Wtsi>/Kash5<tm1b(KOMP)Wtsi> PMID:24062341
- Hmga1: Hmga1<tm1Cha>/Hmga1<+> PMID:12874803
- Arb2a: Arb2a<Tg(Tyr)TpNpin>/Arb2a<Tg(Tyr)TpNpin> PMID:35129866
- Zswim7: Zswim7<em1Mjn>/Zswim7<em1Mjn> PMID:30305635
- Lancl1: Lancl1<tm1.1Pfw>/Lancl1<tm1.1Pfw> PMID:35469022
- Alkbh5: Alkbh5<tm1.1Klng>/Alkbh5<tm1.1Klng> PMID:23177736
- Gamt: Gamt<tm1Isb>/Gamt<tm1Isb> PMID:15028668
- Rimklb: Rimklb<em1Matak>/Rimklb<em1Matak> PMID:33633267
- Adgrg1: Adgrg1<tm1Lex>/Adgrg1<+> PMID:20981830
- Ror2: Ror2<tm1Anec>/Ror2<tm1Anec> PMID:18353862
- Wfs1: Wfs1<tm1Koks>/Wfs1<tm1Koks> PMID:19664290
- Kitl: Kitl<Sl-J>/Kitl<Sl-J>
- Lgals3: Lgals3<tm1Ftl>/Lgals3<tm1Ftl> PMID:33507326
- Ptp4a2: Ptp4a2<Gt(AQ0673)Wtsi>/Ptp4a2<Gt(AQ0673)Wtsi> PMID:24371141
- Creb3l4: Creb3l4<tm1Imad>/Creb3l4<tm1Imad> PMID:16107712
- Zfp384 (zinc finger protein 384): Zfp384<tm1Tnk>/Zfp384<tm1Tnk> PMID:15189450
- Xkr8: Xkr8<tm1.2Osa>/Xkr8<tm1.2Osa> PMID:31712393
- Usp26: Usp26<tm1Smoc>/Y PMID:30561524
- Ccnb1ip1: Ccnb1ip1<mei4>/Ccnb1ip1<mei4> PMID:12855593
- Mast4: Mast4<em1Sjkm>/Mast4<em1Sjkm> PMID:33219327
- Hsf2: Hsf2<tm1Miv>/Hsf2<tm1Miv> PMID:14994269
- Zfp148: Zfp148<tm1Kii>/Zfp148<+> PMID:12524542
- Ctsl: Ctsl<fs>/Ctsl<fs> PMID:12533435
- Ppp1cc: Ppp1cc<tm1Var>/Ppp1cc<tm1Var> PMID:17301292
- Kpna6: Kpna6<Gt(AJ0609)Wtsi>/Kpna6<Gt(AJ0609)Wtsi> PMID:34473250; Kpna6<tm1Bdr>/Kpna6<tm1Bdr> PMID:34473250
- Esr1: Esr1<tm1Ksk>/Esr1<tm1Ksk> PMID:8895349; Esr1<tm1.1Mma>/Esr1<tm1.1Mma> PMID:10976058
- Cldn11: Cldn11<tm1Ral>/Cldn11<tm1Ral> PMID:10612400
- Dazl: Dazl<tm1Hjc>/Dazl<tm1Hjc> PMID:11514340
- Arhgdia: Arhgdia<tm1Ytk>/Arhgdia<tm1Ytk> PMID:10498891
- Inhba: Inhba<tm1Zuk>/Inhba<tm2Zuk> PMID:10932194
- M1ap: M1ap<Gt(RRO290)Byg>/M1ap<Gt(RRO290)Byg> PMID:23269666
- Prl3c1: Prl3c1<tm1(KOMP)Vlcg>/Prl3c1<tm1(KOMP)Vlcg> PMID:28576872
- Chd7 (chromodomain helicase DNA binding protein 7): Chd7<Gt(S20-7E1)Sor>/Chd7<+> PMID:35129866
- Dpy19l2: Dpy19l2<tm1Lex>/Dpy19l2<tm1Lex> PMID:22764053
- Prss50: Prss50<em1Cajj>/Prss50<em1Cajj> PMID:33913480
- Pms2: Pms2<tm1Lisk>/Pms2<tm1Lisk> PMID:20624957
- Cdk2: Cdk2<tm1Sgo>/Cdk2<tm1Sgo> PMID:12923533
- Rapgef6: Rapgef6<tm1.1Tkat>/Rapgef6<tm1.1Tkat> PMID:24491570
- Apaf1: Apaf1<tm1Her>/Apaf1<tm1Her> PMID:10656767
- Hsd17b4: Hsd17b4<tm1Baes>/Hsd17b4<tm1Baes> PMID:16484321
- Nanos2: Nanos2<tm3Ysa>/Nanos2<tm3Ysa> PMID:16806845; Nanos2<tm1Ysa>/Nanos2<tm3Ysa> PMID:16806845
- Kif18a: Kif18a<tm1Zgwg>/Kif18a<tm1Zgwg> PMID:20981276
- Sbf1: Sbf1<tm1Mlc>/Sbf1<tm1Mlc> PMID:11994405
- Wdr62: Wdr62<tm3a(EUCOMM)Hmgu>/Wdr62<tm3a(EUCOMM)Hmgu> PMID:34059773
- Phf13: Phf13<Gt(XB691)Byg>/Phf13<Gt(XB691)Byg> PMID:21852425
- Cfap65: Cfap65<em1Yqt>/Cfap65<em1Yqt> PMID:34231842
- Spo11: Spo11<tm1Rdco>/Spo11<tm1Rdco> PMID:11106738
- Rec114: Rec114<tm1(KOMP)Wtsi>/Rec114<tm1(KOMP)Wtsi> PMID:30569039; Rec114<tm1.2(KOMP)Wtsi>/Rec114<tm1.2(KOMP)Wtsi> PMID:30569039
- Brip1: Brip1<Gt(RRI409)Byg>/Brip1<Gt(RRI409)Byg> PMID:26637282
- Ankrd31: Ankrd31<em1Atot>/Ankrd31<em1Atot> PMID:31000436; Ankrd31<em1Sky>/Ankrd31<em1Sky> PMID:31003867
- Kl: Kl<kl>/Kl<kl> PMID:9363890
- Fshr: Fshr<tm1Saco>/Fshr<tm1Saco> PMID:9811848
- Brd4: Brd4<Gt(pGT1.8TM)ST132Nimr>/Brd4<+> PMID:11997514
- Dmrt1: Dmrt1<tm1.1Zark>/Dmrt1<tm1.1Zark> PMID:11040213
- Dmrtb1 (DMRT-like family B with proline-rich C-terminal, 1): Dmrtb1<tm1.1Zark>/Dmrtb1<tm1.1Zark> PMID:25249458
- Serpina5 (serine (or cysteine) peptidase inhibitor, clade A, member 5): Serpina5<tm1Gei>/Serpina5<tm1Gei> PMID:11120760
- Lama2: Lama2<tm1Stk>/Lama2<tm1Stk> PMID:16127160
- Bmp4: Bmp4<tm1Blh>/Bmp4<+> PMID:9268572
- Ndufa13: Ndufa13<em1Nju>/Ndufa13<+> PMID:35312628
- Sirt1: Sirt1<tm1Mcby>/Sirt1<tm1Mcby> PMID:18987333
- Nkd1: Nkd1<tm1Tko>/Nkd1<tm1Tko> PMID:15546883
- Ccne2 (cyclin E2): Ccne2<tm1Pisc>/Ccne2<tm1Pisc> PMID:12941272
- repro46: repro46/repro46
- Cyct: Cyct<tm1Jlm>/Cyct<tm1Jlm> PMID:12101247
- Fyn: Fyn<tm1Yik>/Fyn<tm1Yik> PMID:11751285
- Siglech: Siglech<tm1.1Cfg>/Siglech<tm1.1Cfg> PMID:23118208
- Adra1b: Adra1b<tm1Cta>/Adra1b<tm1Cta> PMID:17951539
- Brdt: Brdt<tm1a(EUCOMM)Wtsi>/Brdt<tm1a(EUCOMM)Wtsi> PMID:26994494
- Ncoa2: Ncoa2<tm1.2Ipc>/Ncoa2<tm1.2Ipc> PMID:12138202
- Tbc1d20: Tbc1d20<em1Djsi>/Tbc1d20<em1Djsi> PMID:25476608
- Tbpl1: Tbpl1<tm1Rgr>/Tbpl1<tm1Rgr> PMID:11352070; Tbpl1<tm1Saco>/Tbpl1<tm1Saco> PMID:11463376
- Ccdc38: Ccdc38<em1Cya>/Ccdc38<em1Cya> PMID:35587122
- Lhcgr: Lhcgr<tm1Zmlei>/Lhcgr<tm1Zmlei> PMID:11145749
- Fancc: Fancc<tm1Mgo>/Fancc<tm1Mgo> PMID:8704201
- Hspa4: Hspa4<tm1Imad>/Hspa4<tm1Imad> PMID:21487003
- Cyp11a1: Cyp11a1<tm1Bcc>/Cyp11a1<tm1Bcc> PMID:12145347
- Elmo1: Elmo1<tm1.2Ravi>/Elmo1<tm1.2Ravi> PMID:20844538
- Alkbh1: Alkbh1<tm1Klng>/Alkbh1<tm1Klng> PMID:21072209
- Otx1: Otx1<tm1Asim>/Otx1<tm1Asim> PMID:9477321
- Agps: Agps<bs2>/Agps<bs2> PMID:21353609
- Scmh1: Scmh1<tm1Hko>/Scmh1<tm1Hko> PMID:17215307
- Mlx: Mlx<tm1.2Rne>/Mlx<tm1.2Rne> PMID:34669700
- Rad51c (RAD51 paralog C): Rad51c<tm1Sks>/Rad51c<tm1.1Sks> PMID:17312021
- Mex3b: Mex3b<tm1.2Mbld>/Mex3b<tm1.2Mbld> PMID:24803656
- Spocd1: Spocd1<em1Doca>/Spocd1<em1Doca> PMID:32674113
- Gmnc: Gmnc<tm1.1Strc>/Gmnc<tm1.1Strc> PMID:26933123
- Sohlh1: Sohlh1<tm1Rajk>/Sohlh1<tm1Rajk> PMID:16564520
- Apex1: Apex1<tm1Djc>/Apex1<+> PMID:15340075
- Cry1 (cryptochrome circadian regulator 1): Cry1<em1Liga>/Cry1<em1Liga> PMID:29411926
- Stx2: Stx2<tm1Dcru>/Stx2<tm1Dcru> PMID:16710473
- Pik3cb: Pik3cb<tm1.1Ehi>/Pik3cb<tm1.1Ehi> PMID:20053680
- Fbxo38: Fbxo38<em1Crmk>/Fbxo38<em1Crmk> PMID:35769260
- Knstrn: Knstrn<tm1d(KOMP)Wtsi>/Knstrn<tm1d(KOMP)Wtsi> PMID:26667018
- Clcn2: Clcn2<tm1Tjj>/Clcn2<tm1Tjj> PMID:11250895
- Rad50: Rad50<tm4.1Jpt>/Rad50<+> PMID:24532689; Atm<tm1Awb>/Atm<+> PMID:24532689
- Klhl10: Klhl10<tm1Zuk>/Klhl10<+> PMID:15136734
- Ocln: Ocln<tm2Sts>/Ocln<tm2Sts> PMID:11102513; Ocln<tm1Sts>/Ocln<tm1Sts> PMID:11102513
- Csnk1g2: Csnk1g2<em1Xidw>/Csnk1g2<em1Xidw> PMID:33206046
- Mirc5: Mirc5<tm1Jae>/Mirc5<tm1Jae> PMID:21844366
- H3f4: H3f4<em1Aha>/H3f4<em1Aha> PMID:39624989
- Kit: Kit<tm1Hntr>/Kit<tm1Hntr> PMID:10655061; Kit<tm1Bpr>/Kit<tm1Bpr> PMID:16061643; Kit<W-3Bao>/Kit<+> PMID:20536544; 3 more
- Fancl: Fancl<gcd>/Fancl<gcd> PMID:1924340; Fancl<tm1Ceb>/Fancl<tm1Ceb> PMID:12417526
- Jund (jun D proto-oncogene, AP-1 transcription factor subunit): Jund<tm1Mya>/Jund<tm1Mya> PMID:10654608
- Swsap1: Swsap1<em1Mjn>/Swsap1<em1Mjn> PMID:30305635
- Rxrb: Rxrb<tm1Ipc>/Rxrb<tm1Ipc> PMID:8557197
- Mcm9: Mcm9<Gt(AW0655)Wtsi>/Mcm9<Gt(AW0655)Wtsi> PMID:21987787; Mcm9<Gt(XG743)Byg>/Mcm9<Gt(XG743)Byg> PMID:21987787; Mcm9<Gt(AW0655)Wtsi>/Mcm9<Gt(XG743)Byg> PMID:21987787; 1 more
- Acvr2a: Acvr2a<tm1Zuk>/Acvr2a<tm1Zuk> PMID:7885474
- Sox2: Sox2<tm1Rlb>/Sox2<+> PMID:16932809
- Gt(ROSA)26Sor: Gt(ROSA)26Sor<tm1.1(Loxl2)Acan>/Gt(ROSA)26Sor<tm1.1(Loxl2)Acan> PMID:25759215
- Pramel1: Pramel1<em1Liuw>/Pramel1<em1Liuw> PMID:37781892
- Bax: Bax<tm1Sjk>/Bax<tm1Sjk> PMID:7569956; Bax<tm1Sjk>/Bax<tm1Sjk> PMID:16270031
- Scaper: Scaper<tm1a(EUCOMM)Hmgu>/Scaper<tm1a(EUCOMM)Hmgu> PMID:32510560
- Nfe2l2: Nfe2l2<tm1Ywk>/Nfe2l2<tm1Ywk> PMID:20692336
- Pld6: Pld6<tm1.1Mafr>/Pld6<tm1.1Mafr> PMID:21397848
- Sult1e1: Sult1e1<tm1Song>/Sult1e1<tm1Song> PMID:11713234
- Rec8 (REC8 meiotic recombination protein): Rec8<tm1Mjm>/Rec8<tm1Mjm> PMID:15935783
- Cyp19a1: Cyp19a1<tm1Esi>/Cyp19a1<tm1Esi> PMID:10393934
- Tspyl5: Tspyl5<em1Yuya>/Tspyl5<em1Yuya> PMID:38185096
- Ranbp9: Ranbp9<Gt(RHA056)Byg>/Ranbp9<Gt(RHA056)Byg> PMID:21561988
- Cfap69: Cfap69<tm1b(KOMP)Wtsi>/Cfap69<tm1b(KOMP)Wtsi> PMID:29606301
- Hip1: Hip1<tm1Tsr>/Hip1<tm1Tsr> PMID:14998932
- Tex19.1: Tex19.1<tm1Hjc>/Tex19.1<tm1Hjc> PMID:18802469
- Egr4: Egr4<tm1Jmi>/Egr4<tm1Jmi> PMID:10529423
- Cd59b: Cd59b<tm1Jha>/Cd59b<tm1Jha> PMID:16272280
- Trip13 (thyroid hormone receptor interactor 13): Trip13<Gt(RRB047)Byg>/Trip13<Gt(RRB047)Byg> PMID:20711356; Trip13<Gt(CH0621)Wtsi>/Trip13<Gt(CH0621)Wtsi> PMID:20711356
- Katnal1: Katnal1<1H>/Katnal1<1H> PMID:22654668
- Jam3: Jam3<tm1Rha>/Jam3<tm1Rha> PMID:15372036
- Fancg: Fancg<tm1Faw>/Fancg<tm1Faw> PMID:11823446; Fancg<tm1Ada>/Fancg<tm1Ada> PMID:11719385
- Fancd2: Fancd2<tm1Hou>/Fancd2<tm1Hou> PMID:12893777; Fancd2<Gt(OST57859)Lex>/Fancd2<Gt(OST57859)Lex> PMID:19217432
- Dhh (desert hedgehog): Dhh<tm1Amc>/Dhh<tm1Amc> PMID:8805249; Dhh<tm1Amc>/Dhh<tm1Amc> PMID:11090455
- Pepd: Pepd<dal>/Pepd<dal> PMID:18821597

Further genes annotated to more specific terms (174):
Arsa, Mettl5, Cga, Six5, Amhr2, Nxf2, Ybx3, Epb41l2, Smap2, Dazap1, Hormad1, Lrat, Mcm8, Nup210l, Pias2, Mgat5b, Pold3, Spata22, Kctd13, Ggt1, Ing2, Rhox13, Strbp, Rnf216, Sycp3,
Mir202, Adrm1, Ehd4, B4galnt1, Clpp, t, E2f5, Sycp2, Ggnbp1, Brd7, Cnbd2, Cep131, Gtf2a1, Safb, Camk4, Syce1, Mov10l1, Faap20, Rnf138, Tsn, Npc1, Bmp8a, Nectin2, Nhlh2, Mdc1,
Ube2w, Ythdc2, Mrnip, Dcun1d1, Adgrg2, Orai1, Tdrd5, Fshb, Tex14, Tsc22d3, Fanci, Spast, Inpp5b, Cnot7, Ahr, Ehd1, Fads2, Ret, Kdm4d, Zfp296, Fgf9, Ppm1d, Rad18, Limk2, Crem,
Nr2c2, Cep63, Zc3hc1, Dnmt3l, Wfdc15a, Ovol1, Dnaja1, Slc4a2, Egr1, Sox8, Lgr4, Lipe, B4galt1, Gata4, Ythdf2, Safb2, Kiss1r, Wdr11, Vip, Tmem203, Foxa3, Vipr2, Tinf2, Mkrn2, Bmp8b,
Rfx2, Nr1h2, Stk35, Hoxa10, Akt1, Hsd17b3, Ddr2, Nr5a1, Taf4b, Pin1, Aspm, Usp1, Nf1, Polg, Zbtb16, Pdcl2, Lmna, Pum1, Ide, Rara, Sycp1, Gba2, Guf1, Rhox, Septin12,
Pick1, Fanca, Arx, Clec4a2, Ddx4, Wwox, Bmyc, Rnf17, Agpat3, Pcyt1b, Tssk3, Pum2, Fancb, Katnal2, Asb17, Lztfl1, Papolb, Shoc1, E2f1, Mybl1, Rad23b, Cetn1, Oca2, Vdr, Abhd5,
Thap4, Spata2, Sgms1, Bmi1, Actl7b, Xpa, Tasp1, Snai2, Amph, Bub1, Rnf8, Spata6, Dmrtc2, Arid5b, Plekha5, Cdc14a, Nos2, Adipor2, Zfp541, Zpbp, Nr0b1, Ubb, Ift56, H2ax
